# hyperforin

Organism: Homo sapiens
Source: DSigDB
Evidence: Therapeutic Target Database

Inhibitor (3):
- PYGM (glycogen phosphorylase, muscle associated)
- PTGS1 (prostaglandin-endoperoxide synthase 1)
- ALOX5 (arachidonate 5-lipoxygenase)

Ligand (1):
NR1I2
